# AP4-related intellectual disability and spastic paraplegia

Organism: Homo sapiens
Source: GenCC gene-disease validity submissions

Genes (4):
- AP4B1 (adaptor related protein complex 4 subunit beta 1): supportive (autosomal recessive, Orphanet) PMID:21620353 PMID:22290197
- AP4E1 (adaptor related protein complex 4 subunit epsilon 1): supportive (autosomal recessive, Orphanet) PMID:20972249 PMID:21620353
- AP4M1 (adaptor related protein complex 4 subunit mu 1): supportive (autosomal recessive, Orphanet) PMID:19559397
- AP4S1 (adaptor related protein complex 4 subunit sigma 1): supportive (autosomal recessive, Orphanet) PMID:21620353

Identifier: MONDO:0017241
